# regulation of mRNA splicing, via spliceosome

Organism: Caenorhabditis elegans
Source: Gene Ontology annotations
Aspect: biological process
Evidence codes: IBA biological aspect of ancestor; ISS sequence or structural similarity

Any process that modulates the frequency, rate or extent of mRNA splicing via a spliceosomal mechanism.

Genes annotated directly (1):
- uaf-1 (Splicing factor U2AF 65 kDa subunit): involved in, ISS PMID:9001248

Genes annotated directly: involved in, IBA (12):
asd-2, B0280.17, cdk-11.1, cdk-11.2, D1037.1, F54D1.1, gld-1, hrpk-1, K07H8.9, rsr-1, Y57G11C.36, Y69A2AR.32

Further genes annotated to more specific terms (36):
- asd-1 (RRM domain-containing protein)
- ccdc-55 (Nuclear speckle splicing regulatory protein 1 homolog)
- E02D9.1 (K Homology domain-containing protein)
- etr-1 (RRM domain-containing protein)
- exc-7 (RRM domain-containing protein)
- fox-1 (Sex determination protein fox-1)
- fubl-1 (K Homology domain-containing protein)
- fubl-2 (K Homology domain-containing protein)
- fubl-3 (K Homology domain-containing protein)
- fubl-4 (K Homology domain-containing protein)
- hrpk-2 (KH domain-containing protein hrpk-2)
- mett-10 (U6 small nuclear RNA (adenine-(43)-N(6))-methyltransferase)
- mfap-1 (Microfibrillar-associated protein 1)
- mina-1 (Messenger RNA-binding inhibitor of apoptosis 1)
- nova-1 (K Homology domain-containing protein;KH domain-containing protein)
- pes-4 (K Homology domain-containing protein)
- rbd-1 (RRM domain-containing protein)
- rbm-25 (PWI domain-containing protein;RRM domain-containing protein)
- rbm-7 (RRM domain-containing protein)
- rnp-1 (RNA-binding protein rnp-1)
- rnp-6 (Poly(U)-binding-splicing factor rnp-6)
- rnp-8 (RRM domain-containing protein)
- rpl-12 (Large ribosomal subunit protein uL11)
- rsp-2 (putative splicing factor, arginine/serine-rich 2)
- rsp-3 (putative splicing factor, arginine/serine-rich 3)
- rsp-4 (putative splicing factor, arginine/serine-rich 4)
- rsp-5 (putative splicing factor, arginine/serine-rich 5)
- rsp-6 (putative splicing factor, arginine/serine-rich 6)
- sex-1 (Steroid hormone receptor family member cnr14)
- smu-1 (Smu-1 suppressor of mec-8 and unc-52 protein)
- smu-2 (Smu-2 suppressor of mec-8 and unc-52 protein)
- spn-4 (RRM domain-containing protein)
- sup-12 (RRM domain-containing protein)
- tofu-7 (K Homology domain-containing protein)
- unc-75 (RRM domain-containing protein)
- Y57G11A.5 (RRM domain-containing protein)

Identifier: GO:0048024
Synonyms: regulation of nuclear mRNA splicing, via spliceosome
Parent terms: is a regulation of RNA splicing; is a regulation of mRNA processing
Regulates: regulates mRNA splicing, via spliceosome
Child terms with annotated genes: regulation of alternative mRNA splicing, via spliceosome (36); negative regulation of mRNA splicing, via spliceosome (1)
